F46G11.1
Caenorhabditis elegans, WormEnrichr library PPI Hubs BioGRID 2018

Set type: interaction partners of the named gene

Genes (9):
gldi-4, F43G6.8, secs-1, unc-16, ccep-135, Y119C1A.1, ZK1055.7, uso-1, rabn-5
